palmitoyl
Homo sapiens, Harmonizome dataset GeneRIF Biological Term Annotations

Set type: biological term
Association: gene-biological term associations from literature-supported statements describing functions of genes
Measurement: association by literature curation

Genes (25):
CPT1A CPT1B CPT2 DNAJC5 GRK6 HMOX1 LRAT NCDN PPT1 PPT2 RAB5A SNAP23 SNAP25 STARD10 WIF1 ZDHHC1 ZDHHC11 ZDHHC13 ZDHHC17 ZDHHC2 ZDHHC20 ZDHHC3 ZDHHC5 ZDHHC6 ZDHHC8
